Organism: Homo sapiens
Source: miEAA, miRTarBase mature

microRNAs (54):
hsa-miR-4728-5p hsa-miR-6795-5p hsa-miR-3125 hsa-miR-4723-5p hsa-miR-4739 hsa-miR-6883-5p hsa-miR-149-3p hsa-miR-7111-5p hsa-miR-4524a-3p hsa-miR-6887-5p hsa-miR-5011-5p hsa-miR-3175 hsa-miR-3916 hsa-miR-5088-5p hsa-miR-6129 hsa-miR-185-5p hsa-miR-567 hsa-miR-6867-5p hsa-miR-223-5p hsa-miR-26b-5p hsa-miR-8085 hsa-miR-511-3p hsa-let-7c-5p hsa-miR-4311 hsa-miR-24-3p
hsa-miR-5698 hsa-miR-6077 hsa-miR-6856-5p hsa-miR-1277-3p hsa-miR-4306 hsa-miR-4437 hsa-miR-3924 hsa-miR-6859-5p hsa-miR-3163 hsa-miR-760 hsa-miR-4756-5p hsa-miR-3677-5p hsa-miR-6127 hsa-miR-6133 hsa-miR-6785-5p hsa-miR-297 hsa-miR-1321 hsa-miR-4510 hsa-miR-410-3p hsa-miR-6758-5p hsa-miR-6130 hsa-miR-6873-5p hsa-miR-190a-3p hsa-miR-6731-5p hsa-miR-6870-5p
hsa-miR-6760-5p hsa-miR-1277-5p hsa-miR-4644 hsa-miR-1324

microRNA set: DUSP7
